Hapsidospora chrysogenum ATCC 11550: curated Gene Ontology annotations
Source: UniProt-GOA
Evidence codes: EXP inferred from experiment; ISS sequence or structural similarity

cytoplasm (cellular component, GO:0005737)
- veA (Developmental and secondary metabolism regulator veA): located in, ISS

nucleus (cellular component, GO:0005634)
- veA: located in, EXP PMID:17400783
- stuA (Cell pattern formation-associated protein stuA): located in, EXP PMID:26283234
